Organism: Mus musculus
Source: CellMarker 2.0
Tissue: Intestine
Condition: normal

Marker genes (1):
- Rgs5 (regulator of G-protein signaling 5): experiment (PMID 33306673, 35085231)

Cell type: Pericyte, Intestine
Cell Ontology: CL:0000669
Papers: Distinct populations of crypt-associated fibroblasts act as signaling hubs to control colon homeostasis. PLoS biology 2020 (PMID 33306673) | Colon stroma mediates an inflammation-driven fibroblastic response controlling matrix remodeling and healing. PLoS biology 2022 (PMID 35085231)
